Set: PMC10478470__F2
Species: Homo sapiens
Database: Harmonizome dataset PFOCR Pathway Figure Associations 2024
Description: HMGB1 and TLRs signaling pathway (Pathway Figure Optical Character Recognition, )
Study: PMC10478470
Link: https://pfocr.wikipathways.org/figures/PMC10478470__F2.html
Set type: pathway
Association: protein-pathway associations extracted from figures in published literature
Measurement: association by literature curation

Genes (12):
TLR3 TLR5 TLR4 TLR8 TLR9 TLR6 TLR7 TLR2 MYD88 TNF HMGB1 TLR1
